Gene list: Cytokines and Inflammatory Response(Homo sapiens)
Species: Homo sapiens
Database: Harmonizome dataset WikiPathways Pathways
Link: http://www.wikipathways.org/instance/WP530_r79331
Set type: pathway

Genes (23):
- CD4 (CD4 molecule)
- CSF1 (colony stimulating factor 1)
- CSF2 (colony stimulating factor 2)
- CSF3 (colony stimulating factor 3)
- CXCL1 (C-X-C motif chemokine ligand 1)
- CXCL2 (C-X-C motif chemokine ligand 2)
- HLA-DRA (major histocompatibility complex, class II, DR alpha)
- HLA-DRB1 (major histocompatibility complex, class II, DR beta 1)
- IFNB1 (interferon beta 1)
- IFNG (interferon gamma)
- IL10 (interleukin 10)
- IL12B (interleukin 12B)
- IL13 (interleukin 13)
- IL15 (interleukin 15)
- IL1A (interleukin 1 alpha)
- IL1B (interleukin 1 beta)
- IL2 (interleukin 2)
- IL4 (interleukin 4)
- IL5 (interleukin 5)
- IL6 (interleukin 6)
- PDGFA (platelet derived growth factor subunit A)
- TGFB1 (transforming growth factor beta 1)
- TNF (tumor necrosis factor)
